gga-miR-6676-3p
Gallus gallus, miRDB v6.0

Method: targets predicted by MirTarget, scored from 50 to 100; a score above 80 is most likely real

Predicted targets, score 80 to 90 (21):
- NXNL1 (nucleoredoxin-like 1)
- REL (REL proto-oncogene, NF-kB subunit)
- APOPT1 (apoptogenic 1, mitochondrial)
- LOC424740 (uncharacterized LOC424740)
- RORA (RAR related orphan receptor A)
- SP1 (Sp1 transcription factor)
- DHH (desert hedgehog)
- AADAT (aminoadipate aminotransferase)
- RCN2 (reticulocalbin 2)
- CAMK2D (calcium/calmodulin dependent protein kinase II delta)
- UBFD1 (ubiquitin family domain containing 1)
- INO80D (INO80 complex subunit D)
- ATE1 (arginyltransferase 1)
- PABIR1 (PABIR family member 3)
- NIPSNAP3A (nipsnap homolog 3A)
- TUSC3 (tumor suppressor candidate 3)
- EGFR (epidermal growth factor receptor)
- SPPL3 (signal peptide peptidase like 3)
- CCDC177 (coiled-coil domain containing 177)
- SNX8 (sorting nexin 8)
- WDFY1 (WD repeat and FYVE domain containing 1)

Predicted targets, score 90 to 100 (5):
THSD1, SSB, MYL12B, AP3S1, FABP9

Transcript models since retired from RefSeq, score 80 or more (9):
XM_015273318, XM_015275981, XM_015278887, XM_015278888, XM_015278889, XM_015283288, XM_015300049, XM_015300050, XM_415651
